SP2 (Sp2 transcription factor)
Homo sapiens, ChEA3 tissue library, urinary

Content: genes co-expressed with the factor in samples of this tissue

Co-expressed genes (300):
GSK3A SF1 CRTC2 BRPF3 CNOT3 RELA BAG6 PRKACA SF3A1 SYVN1 SPATA2 HNRNPUL1 ZNF384 MED25 AGPAT1 FOXP4 RAVER1 ATN1 MAPK7 MLLT1 UBALD2 ZNF777 SUPT6H OTUD5 MAPK3
RAB11B MEN1 CIZ1 PCIF1 ZFAND3 SF3A2 MBD6 CCDC97 CLPTM1 ARAF PIK3R2 RTL8A MYPOP FBRS WIZ SETD1A PTPN23 ATXN2L CHERP ZNF580 CALM3 POM121C STK40 PTBP1 KHSRP
SART1 POM121 ARF1 DVL3 U2AF2 KLC2 ELK1 BICRA GPR137 GDI1 BCORL1 RNF208 GNAS SLC35A4 PRR14 CPSF7 AKT1S1 MLF2 MED16 USF2 CTDNEP1 REXO1 BTBD2 PRCC RFX1
GNA11 BRD4 FIZ1 ZER1 ATG4D ARHGAP39 BORCS8-MEF2B ZC3H3 SAP130 MEF2D RXRB MEPCE HNRNPUL2 TBC1D25 MAP2K7 TRIR AP3D1 DCAF15 CASC3 ZNF865 UBAP2L RING1 YJU2 SRCAP SCAMP2
NRSN2 CRTC1 UPF1 CCNK INTS15 RAB5C FBRSL1 C6orf136 STRN4 CYB5R3 POLR2A SCAF4 NPRL3 PCGF2 NCDN PRRC2A HCFC1 NCOA5 ATP13A1 RNF44 SF3B4 STX5 WDTC1 VPS37C YIPF3
FRS3 MOSPD3 ZNF653 ZC3H18 PPDPF MIDN ZNF503 PIP5K1C PPT2 UBQLN4 SZRD1 TRIM26 YBX1 GRINA TMEM201 ZNF579 TMEM94 XAB2 H1-10 PAF1 NRGN USP21 GIT1 FLOT1 CPSF1
ZNF358 IDH3G PHF2 MAF1 TOB2 PIAS4 IP6K1 PCBP1 AKIRIN2 TAF15 GNB1 ABCF1 SRF CHMP4B RAD23A HNRNPUL2-BSCL2 ZNF76 FZR1 PYGO2 CSK CDK16 RP11-45M22.4 ARHGDIA ERF AC002398.9
CAPNS1 EMD EEFSEC CLASRP CTXN1 SDR39U1 HSF1 IRF2BP1 RARA EVI5L CARM1 TAF6 GATAD2A TAB1 SOX12 SUMO3 DHX16 CSNK1G2 LDOC1 MED26 SUPT5H SMARCA4 POMGNT2 PEX14 RP4-740C4.5
MARK2 NCKIPSD FOXC1 ZNF296 H2AX CSNK1D SGTA MRTFA PI4KA GBF1 TLNRD1 NCOR2 DENND4B MTA1 PPP6R1 GNB2 RANBP10 WBP2 RAB7A WIPI2 TESK1 UBA1 STAU1 BRD2 GMEB2
ENTREP3 HNRNPM MED24 INTS1 DYNC2I2 SIRT6 WASF2 NXF1 HECTD3 ILRUN PTMS SUFU SPINDOC ZNF362 HNRNPA0 POLR2E HNRNPAB TMEM143 FOXJ2 TMEM39B PRKCSH TNPO2 SRRT CSNK2B RPL28
OTUB1 SMARCB1 NFYC LLNLR-304A6.2 RNF126 UBB TAF4 ZNF821 REPIN1 SRM PIP4P1 RTL8C CNNM3 KLF16 SNRNP200 CASKIN2 DXO CAMTA2 DYRK1B NUP62 CHRAC1 TBKBP1 UBE2R2 SMPD4 DPAGT1
PI4KB TECR ACTN4 HNRNPD FNTB ARRB2 PRAF2 KAT5 TUT1 COPS7A HNRNPH3 CDK11B TMUB1 TUBG1 TCF3 FGFRL1 HEXIM1 SAMD1 RAPGEF1 BAP1 MAST2 RCE1 MAML1 PATL1 UBE2Q1
